Organism: Homo sapiens
Source: Gene Ontology annotations
Aspect: biological process
Evidence codes: IBA biological aspect of ancestor; ISS sequence or structural similarity

Genes annotated directly (1):
- LYN (LYN proto-oncogene, Src family tyrosine kinase): involved in, ISS; IBA

Further genes annotated to more specific terms (23):
- MYO1G (myosin IG)
- PAK1 (p21 (RAC1) activated kinase 1)
- FYN (FYN proto-oncogene, Src family tyrosine kinase)
- PTK2 (protein tyrosine kinase 2)
- LIMK1 (LIM domain kinase 1)
- IFNG (interferon gamma)
- ABL1 (ABL proto-oncogene 1, non-receptor tyrosine kinase)
- PLPP4 (phospholipid phosphatase 4)
- VAV3 (vav guanine nucleotide exchange factor 3)
- PRKCE (protein kinase C epsilon)
- NOS2 (nitric oxide synthase 2)
- SYK (spleen associated tyrosine kinase)
- VAV2 (vav guanine nucleotide exchange factor 2)
- FCER2 (Fc epsilon receptor II)
- PRKCD (protein kinase C delta)
- PLD2 (phospholipase D2)
- VAV1 (vav guanine nucleotide exchange factor 1)
- FGR (FGR proto-oncogene, Src family tyrosine kinase)
- YES1 (YES proto-oncogene 1, Src family tyrosine kinase)
- PLA2G6 (phospholipase A2 group VI)
- HCK (HCK proto-oncogene, Src family tyrosine kinase)
- NR4A3 (nuclear receptor subfamily 4 group A member 3)
- SRC (SRC proto-oncogene, non-receptor tyrosine kinase)

GO term: Fc receptor mediated stimulatory signaling pathway
The series of molecular signals generated as a consequence of a the binding of the Fc portion of an immunoglobulin by an Fc receptor capable of activating or perpetuating an immune response. The Fc portion of an immunoglobulin is its C-terminal constant region.
Identifier: GO:0002431
Synonyms: Fc receptor mediated stimulatory signalling pathway; Fc-receptor mediated stimulatory signaling pathway
Parent terms: is a immune response-activating cell surface receptor signaling pathway
Child terms with annotated genes: Fc-gamma receptor signaling pathway involved in phagocytosis (23); positive regulation of mast cell activation by Fc-epsilon receptor signaling pathway (1)
